bone element
Danio rerio, ZFIN single-gene phenotypes, by affected structure or process

Skeletal element that is composed of bone tissue.

Identifier: ZFA:0001514
Synonyms: bones
Parent terms: is a skeletal element
Child terms with annotated genes: replacement bone (224); intramembranous bone (144)
Aspect: zebrafish anatomy

Genes whose perturbation gives this phenotype (2):
- trpv6 (transient receptor potential cation channel, subfamily V, member 6): (calcium phosphate decreased amount) trpv6<mi604/mi604>; mi602Tg ZDB-PUB-190919-2
- cyp26b1 (cytochrome P450 family 26 subfamily B member 1): (malformed) cyp26b1<sa2/sa2> ZDB-PUB-100504-26

Further genes annotated to more specific terms (290):
pitx2, emx2, vav2, unm_t30354, mapk7, atp6v1h, xylt1, efemp1, rfc2, unm_t30462, grem2b, tmem38b, col11a2, adamts9, tnnt2a, pheta2, gja1b, fras1, rspo3, cfdp1, chd7, hand2, tp73, fam20b, spp1,
sp7, bncs, ptch2, slc35b2, sumf1, rfc5, unm_t30619, mafbb, unc45b, wnt10a, ngs, bmp2a, hoxb13a, prdm16, gli2a, ift80, tonsl, fsta, aldh1a2, polr1c, wnt16, lef1, duk, ihha, exosc9,
edar, dll4, hoxc6a, meox1, gro, col2a1a, traf6, cyp1b1, acvr2aa, vps4b, nr2f5, rpz, wib, hhip, hoxa13b, exosc8, unm_t30734, unm_t30363, prkci, unm_t30458, unm_mh18, slc39a8, scxa, ctsk, l1camb,
shoc2, crtap, unm_t30463, unm_t30364, bmp7b, mecom, lit, prdm1a, ssuh2rs1, clec11a, trpm7, p3h1, edn1, sox9a, hoxc13a, bka, rabl3, tgfb2, col8a1a, unm_t30609, eda, jag1b, plcb3, flc, csf1ra,
col1a1b, kat2b, pel, unm_t31535, slc43a2a, apa, trrap, gpc4, bil, barx1, pth1a, tshr, ndst1a, xpr1b, igfbp5a, col22a1, ftt, adgrg6, hmx1, acvr2ba, ewsr1a, gper1, atp2b1a, lm1-422, csf1rb,
lof, tshba, dstyk, slc10a7, fosab, ccdc57, unm_t30620, ext2, ikbkb, notch2, hoxb5a, sec61a1a, extl3, ptk7a, h3-3a, knz, nucleolin, lm1-411, bum, hes4, kai, ift172, rspo2, itga5, pes1,
wdr82, gnav1, lrp5, plod2, ltbp1, cmn, b3gat3, cdkl5, hamp, fgf10a, fap, tfap2a, kat2a, ostn, slc12a7a, gli1, pdlim7, gdf5, unm_t30635, fgfr3, ric1, unm_t31259, gdf11, unm_t30539, rmrp,
waslb, ids, pold1, scpp5, col1a1a, bmp6, dlx3b, axin1, ahr2, piezo1, nomo, mef2ca, jam3b, col27a1a, skib, brpf1, cdh2, crocc2, disc1, foxc1a, furina, hoxa13a, nkx3-2, unm_t30356, alx3,
col1a2, unm_t30634, b4galt7, fgf20a, mitfa, fgf3, hdac4, adrb3b, smchd1, lev, unm_tft72, tbx5a, gcm2, gnptab, ube2ib, col9a1c, rnf2, hoxb6a, erc1b, pum2, sbds, clcn7, chn, pthlhb, smoc2,
tgfb3, golgb1, unc45a, kcnk5b, comp, gpr137ba, unm_tft17, sox32, wnt5b, hmgcrb, itpr1b, unm_t301394, b3galt6, ptch1, kif6, uxs1, stat3, foxi1, sspo, lrif1, enpp1, slc40a1, evx1, entpd5a, kcnj13,
foxl1, wls, sh3pxd2b, abcc6a, wnt9a, imoo, shox, ccn2a, itga8, gba1, rix, bmp1a, unm_t30464, asb15b, dcaf7, nup62l, aqp3a, dml, pax9, pou3f3b, tats, acvrl1, sox9b, msmo1, tbx6,
irx7, hes6, kremen1, prkcz, flt4, lgmn, ppp2r3b, wrn, dlx5a, gim, smok, smo, fgf8a, polr1d, panx3
